ATG2B (Homo sapiens): relations recorded in curated interaction databases

ATG2B interacts with ABTB2 (BioGRID) [PMID 33961781]; AKAP1 (BioGRID) [PMID 34079125]; AP1G2 (IntAct/BioGRID) [PMID 28514442, 33961781]; ARHGAP36 (IntAct/BioGRID) [PMID 28514442, 33961781]; ARSK (BioGRID) [PMID 33961781]; ATG16L1 (BioGRID) [PMID 37689310]; ATG2A (IntAct/BioGRID) [PMID 20562859]; ATG5 (BioGRID) [PMID 33024031]; BCAR1 (BioGRID) [PMID 33001583]; BRINP3 (IntAct/BioGRID) [PMID 28514442, 33961781]; C6orf141 (IntAct/BioGRID) [PMID 28514442, 33961781]; CCNF (BioGRID) [PMID 36114006]; CEP89 (IntAct/BioGRID) [PMID 26638075]; CFAP184 (BioGRID) [PMID 33961781]; CLEC16A (BioGRID) [PMID 36538041]; CNPY3 (BioGRID) [PMID 36966971]; CUL3 (BioGRID) [PMID 35563538]; DEF8 (IntAct/BioGRID) [PMID 28514442, 33961781]; DOCK5 (IntAct/BioGRID) [PMID 28514442, 33961781]; DUSP16 (BioGRID) [PMID 33961781]; DUSP26 (BioGRID) [PMID 27432908]; EDEM1 (BioGRID) [PMID 32423001]; EGLN3 (BioGRID) [PMID 26972000]; GBF1 (BioGRID) [PMID 31519766]; GOLGA1 (BioGRID) [PMID 34079125].
ATG2B interacts with GSK3A (BioGRID) [PMID 36779422]; GSK3B (IntAct/BioGRID) [PMID 29568061, 36779422]; HAX1 (BioGRID) [PMID 32877691]; HDAC1 (BioGRID) [PMID 34709266]; HDAC11 (IntAct/BioGRID) [PMID 23752268, 28514442, 33961781]; HNF1A (BIND) [PMID 14988562]; HRAS (IntAct) [PMID 30194290]; IMPDH2 (BioGRID) [PMID 34079125]; KDM1A (BioGRID) [PMID 34709266]; KRAS (IntAct) [PMID 30194290]; KTI12 (BioGRID) [PMID 33417976]; LHX6 (IntAct/BioGRID) [PMID 26186194, 28514442, 33961781]; MAGEA8 (BioGRID) [PMID 33961781]; MAP1LC3B (IntAct) [PMID 35044719]; MCM2 (IntAct/BioGRID) [PMID 27173435]; MCM4 (IntAct/BioGRID) [PMID 27173435]; MCM5 (BioGRID) [PMID 33961781]; MCM6 (IntAct/BioGRID) [PMID 27173435]; MED4 (IntAct/BioGRID) [PMID 25281560]; MLF1 (IntAct/BioGRID) [PMID 26186194, 28514442, 33961781]; MYCN (BioGRID) [PMID 35013218]; NAA40 (BioGRID) [PMID 33916271]; NEK4 (IntAct/BioGRID) [PMID 25798074]; NLRP10 (BioGRID) [PMID 33961781]; NPAS1 (IntAct/BioGRID) [PMID 28514442, 33961781].
ATG2B interacts with NRAS (IntAct/BioGRID) [PMID 30194290]; NTRK1 (BioGRID) [PMID 25921289]; OPTN (BioGRID) [PMID 31723608]; PDIA6 (IntAct/BioGRID) [PMID 30021884]; PHF21A (BioGRID) [PMID 34709266]; PHLPP1 (BioGRID) [PMID 33397691]; PLEKHA4 (BioGRID) [PMID 31091453]; POC1A (IntAct/BioGRID) [PMID 26638075]; PRECSIT (BioGRID) [PMID 33961781]; PTH2R (BioGRID) [PMID 33961781]; RAB4A (BioGRID) [PMID 34079125]; RAB5A (BioGRID) [PMID 34079125]; RAB5C (BioGRID) [PMID 34079125]; RAB7A (BioGRID) [PMID 34432599]; RCOR1 (BioGRID) [PMID 34709266]; RICTOR (BioGRID) [PMID 35973513]; SALL2 (IntAct/BioGRID) [PMID 28514442, 33961781]; SENP3 (BioGRID) [PMID 33961781]; SKP2 (IntAct/BioGRID) [PMID 28514442, 33961781]; SLAMF1 (IntAct/BioGRID) [PMID 28514442]; SNX21 (IntAct/BioGRID) [PMID 28514442]; SPAG9 (IntAct/BioGRID) [PMID 27173435]; TACR3 (BioGRID) [PMID 33961781]; TALDO1 (IntAct/BioGRID) [PMID 26186194, 28514442]; TIPARP (BioGRID) [PMID 35439318].
ATG2B interacts with TKT (IntAct/BioGRID) [PMID 28514442, 33961781]; USP15 (IntAct/BioGRID) [PMID 27173435]; VIRMA (BioGRID) [PMID 29507755]; WDR45 (IntAct/BioGRID) [PMID 20562859, 28514442, 33961781, 35271311]; WIPI1 (BioGRID) [PMID 33499712]; WIPI2 (BioGRID) [PMID 30340022]; YTHDC1 (BioGRID) [PMID 34048709]; ZFYVE1 (BioGRID) [PMID 33499712]; ZSCAN26 (IntAct/BioGRID) [PMID 26496610].